HS229T
Homo sapiens, Harmonizome dataset CCLE Cell Line Gene CNV Profiles

disease: bronchogenic adenocarcinoma (Cell Line Ontology, CLO_0003898)

Set type: cell line
Association: gene-cell line associations by copy number variation of gene across cell lines
Measurement: copy number variation by microarray

High copy number (7):
- BICC1 (BicC family RNA binding protein 1)
- ST8SIA5 (ST8 alpha-N-acetyl-neuraminide alpha-2,8-sialyltransferase 5)
- TLCD4-RWDD3 (TLCD4-RWDD3 readthrough)
- KIAA1586 (KIAA1586)
- ZNF451 (zinc finger protein 451)
- NTM (neurotrimin)
- RRP7A (ribosomal RNA processing 7 homolog A)

Low copy number (14):
ZNF41, IQCJ, PAG1, DSP, COL6A5, STAT1, GUCY1B2, SULT1C5P, CCDC170, IQCJ-SCHIP1, PDZD2, NRXN3, SGSM3, DACH2
